# GOBP_REGULATION_OF_CD4_POSITIVE_ALPHA_BETA_T_CELL_ACTIVATION

Organism: Mus musculus
Source: MSigDB 2026.2.Mm, GO biological process

regulation of CD4-positive, alpha-beta T cell activation

Members (80):
- Ascl2 (achaete-scute family bHLH transcription factor 2)
- Irf1 (interferon regulatory factor 1)
- Lgals1 (lectin, galactose binding, soluble 1)
- Ripk2 (receptor (TNFRSF)-interacting serine-threonine kinase 2)
- Rara (retinoic acid receptor, alpha)
- Cd81 (CD81 antigen)
- Anxa1 (annexin A1)
- Cd274 (CD274 antigen)
- Cbfb (core binding factor beta)
- Nfkbiz (nuclear factor of kappa light polypeptide gene enhancer in B cells inhibitor, zeta)
- Il4 (interleukin 4)
- Malt1 (MALT1 paracaspase)
- Opa1 (OPA1, mitochondrial dynamin like GTPase)
- Tnfsf18 (tumor necrosis factor (ligand) superfamily, member 18)
- Socs1 (suppressor of cytokine signaling 1)
- Ep300 (E1A binding protein p300)
- Xcl1 (chemokine (C motif) ligand 1)
- Jak3 (Janus kinase 3)
- Arg2 (arginase type II)
- Tnfsf4 (tumor necrosis factor (ligand) superfamily, member 4)
- Bcl6 (B cell leukemia/lymphoma 6)
- Gpr65 (G-protein coupled receptor 65)
- Gimap5 (GTPase, IMAP family member 5)
- Nfkbid (nuclear factor of kappa light polypeptide gene enhancer in B cells inhibitor, delta)
- Tgfbr2 (transforming growth factor, beta receptor II)
- Runx1 (runt related transcription factor 1)
- Il27 (interleukin 27)
- Ccl19 (C-C motif chemokine ligand 19)
- Twsg1 (twisted gastrulation BMP signaling modulator 1)
- Vsir (V-set immunoregulatory receptor)
- Il2rg (interleukin 2 receptor, gamma chain)
- Il18 (interleukin 18)
- Kcnk18 (potassium channel, subfamily K, member 18)
- Shb (src homology 2 domain-containing transforming protein B)
- Irgm1 (immunity-related GTPase family M member 1)
- Rc3h1 (RING CCCH (C3H) domains 1)
- Zbtb7b (zinc finger and BTB domain containing 7B)
- Cd55 (CD55 molecule, decay accelerating factor for complement)
- Mir301 (microRNA 301)
- Tgfb1 (transforming growth factor, beta 1)
- Ap3b1 (adaptor-related protein complex 3, beta 1 subunit)
- Tarm1 (T cell-interacting, activating receptor on myeloid cells 1)
- Prkcz (protein kinase C, zeta)
- Zc3h12a (zinc finger CCCH type containing 12A)
- Ccr2 (C-C motif chemokine receptor 2)
- Brd4 (bromodomain containing 4)
- Hmgb1 (high mobility group box 1)
- Brd2 (bromodomain containing 2)
- Loxl3 (lysyl oxidase-like 3)
- Cd55b (CD55 molecule, decay accelerating factor for complement B)
- Runx3 (runt related transcription factor 3)
- Gimap3 (GTPase, IMAP family member 3)
- Il2 (interleukin 2)
- Ccr7 (C-C motif chemokine receptor 7)
- Rc3h2 (ring finger and CCCH-type zinc finger domains 2)
- Cd160 (CD160 antigen)
- Cd44 (CD44 antigen)
- Ager (advanced glycosylation end product-specific receptor)
- Nlrp3 (NLR family, pyrin domain containing 3)
- Klhl25 (kelch-like 25)
- Hlx (H2.0-like homeobox)
- Il6 (interleukin 6)
- Gata3 (GATA binding protein 3)
- Stat5a (signal transducer and activator of transcription 5A)
- Tbx21 (T-box 21)
- Cd69 (CD69 antigen)
- Smad7 (SMAD family member 7)
- Sash3 (SAM and SH3 domain containing 3)
- Prkcq (protein kinase C, theta)
- Cd83 (CD83 antigen)
- Il23a (interleukin 23, alpha subunit p19)
- Il4ra (interleukin 4 receptor, alpha)
- Mir326 (microRNA 326)
- Nckap1l (NCK associated protein 1 like)
- Lgals9 (lectin, galactose binding, soluble 9)
- Sh3rf1 (SH3 domain containing ring finger 1)
- Zfp35 (zinc finger protein 35)
- Pf4 (platelet factor 4)
- Foxp3 (forkhead box P3)
- Socs5 (suppressor of cytokine signaling 5)

Exact source: GO:2000514
